GO term: protein insertion into mitochondrial membrane
Species: Candida dubliniensis CD36
Database: Gene Ontology annotations
Description: The process that results in the incorporation of a protein into a mitochondrial membrane.
Identifier: GO:0051204
Synonyms: integral mitochondrial membrane protein localization; integral mitochondrial membrane protein positioning; localization of protein in mitochondrial membrane; positioning of protein in mitochondrial membrane; protein insertion into mitochondrion membrane; protein-mitochondrial membrane insertion
Parent terms: is a mitochondrial membrane organization; is a protein insertion into membrane; is a establishment of localization in cell; is a establishment of protein localization to organelle; part of protein localization to mitochondrion
Aspect: biological process
Evidence codes: IEA electronic annotation

Genes annotated directly (1):
- CD36_54240 (membrane insertase): acts upstream of or within, IEA
